Gene set: Focal adhesion
Species: Danio rerio
Database: FishEnrichr library KEGG 2019
Set type: genes taking part in a curated pathway

Genes (203):
actn1, actn4, akt1, akt2, akt2l, akt3a, akt3b, arhgap5, badb, bcl2a, bcl2b, birc2, braf, capn2a, capn2b, capn2l, cav1, cav2, cav3, cav4b, ccnd1, ccnd2a, cdc42, cdc42l, cdc42l2,
chad, col1a1a, col1a1b, col2a1a, col2a1b, col4a1, col4a2, col4a5, col4a6, col6a1, col6a2, col6a3, col6a4a, col9a1a, col9a2, col9a3, comp, crkl, ctnnb1, egf, egfra, elk1, erbb2, flna, flnbb,
flnca, flncb, flt1, flt4, fn1a, grb2a, grb2b, gsk3aa, gsk3ba, hgfa, hrasa, hrasb, igf1, igf1ra, igf1rb, itga1, itga11a, itga2.2, itga2b, itga3a, itga3b, itga4, itga5, itga6a, itga6b,
itga7, itga8, itga9, itgav, itgb1a, itgb1b, itgb1b.2, itgb4, itgb5, itgb6, itgb8, jun, kdr, kdrl, lama2, lama4, lama5, lamb1a, map2k1, mapk1, mapk10, mapk3, mapk8a, mapk8b, mapk9,
myl12.1, myl12.2, myl2a, myl2b, myl7, myl9a, myl9b, mylk4a, mylk4b, mylk5, mylka, mylkb, pak1, pak2a, pak2b, pak4, pak5, pak6b, parvaa, parvb, parvg, pdgfaa, pdgfab, pdgfba, pdgfbb,
pdgfc, pdgfd, pdgfra, pdgfrb, pdpk1b, pgfb, pik3ca, pik3cb, pik3cd, pik3r1, ppp1caa, ppp1cab, ppp1cb, ppp1cbl, ppp1cc, ppp1r12a, ppp1r12c, prkcaa, prkcab, prkcba, prkcbb, prkcg, ptena, ptenb, ptk2aa,
ptk2ab, rac2, rac3a, rac3b, raf1a, raf1b, rap1aa, rap1ab, rap1b, rapgef1a, rapgef1b, rasgrf1, reln, rhoaa, rhoab, rhoac, rhocb, rock2a, rock2b, shc1, shc2, shc3, si:ch211-241e1.3, sos1, sos2,
src, thbs1b, thbs2a, thbs3a, thbs4a, thbs4b, tln1, tln2a, tnca, tncb, tnn, tnr, vaspa, vaspb, vav2, vav3a, vav3b, vcla, vegfaa, vegfab, vegfc, vegfd, vtna, vtnb, xiap,
zgc:153713, zmp:0000001167, zyx
